# 2-ketoglutaric acid

Organism: Homo sapiens
Source: DSigDB
Evidence: text mining of abstracts

Genes named with it (27):
- ACO1 (aconitase 1): PMID 19781588, 21518732, 20490541, 22675360, 24957048, 22695802
- ALKBH1 (alkB homolog 1, histone H2A dioxygenase): PMID 22365419, 19959401, 22443471, 21264265, 24914785
- ASPH (aspartate beta-hydroxylase): PMID 20663694, 21078592, 22851697, 20396966, 20396966, 19861159
- ATP8A2 (ATPase phospholipid transporting 8A2): PMID 22382722, 21301082, 22791056, 22461486, 23517273, 24322372
- DDR2 (discoidin domain receptor tyrosine kinase 2): PMID 19788939, 24094267, 22189873, 20368331, 19823932, 24710790
- DECR1 (2,4-dienoyl-CoA reductase 1): PMID 20199623, 23589281, 20356834, 22360886, 21617369, 24987966
- DHDDS (dehydrodolichyl diphosphate synthase subunit): PMID 23994725, 24486519, 20490541, 24565675, 24957048
- FAAH (fatty acid amide hydrolase): PMID 21072385, 21596862, 21372172, 23977883, 24550447, 22944601
- FTO (FTO alpha-ketoglutarate dependent dioxygenase): PMID 23045983, 24489119, 23547775, 22443471, 23145062, 24914785
- GLUD1 (glutamate dehydrogenase 1): PMID 20194501, 24987966, 24296575, 20435771, 24053171
- GRHPR (glyoxylate and hydroxypyruvate reductase): PMID 23787140, 19817749, 21076780, 20088513, 21504793, 21300765
- HIF1A (hypoxia inducible factor 1 subunit alpha): PMID 19817749, 20660115, 21617369, 20416277, 19861159, 20184881
- IDH2 (isocitrate dehydrogenase (NADP(+)) 2): PMID 20847235, 22533343, 22533343, 21889589, 23630074, 23630074
- INS (insulin): PMID 20356834, 20415663, 20225132, 24122080, 22143007, 20133434
- JMJD6 (jumonji domain containing 6, arginine demethylase and lysine hydroxylase): PMID 22189873, 22189873, 20679243, 22851697, 24914048
- JUP (junction plakoglobin): PMID 23069245, 20887734, 20859639, 21175886, 20576519, 22978366
- KCNJ3 (potassium inwardly rectifying channel subfamily J member 3): PMID 22934847, 22934847, 19939921, 20378837, 20378837, 22607086
- KDM4A (lysine demethylase 4A): PMID 21067515, 23219879, 23219879, 21266164, 21076780, 20067792
- MBD2 (methyl-CpG binding domain protein 2): PMID 23045983, 21067515, 24489688, 21076780, 23547775, 22189873
- ME3 (malic enzyme 3): PMID 20851121, 22513468, 23553104, 23553104, 23553104, 20490541
- MTG1 (mitochondrial ribosome associated GTPase 1): PMID 20194501, 24745987, 21900230, 24122080, 22079166
- NDUFA5 (NADH:ubiquinone oxidoreductase subunit A5): PMID 20378971, 22235656, 20028790, 23075793, 21740932, 22360886
- OGFOD1 (2-oxoglutarate and iron dependent oxygenase domain containing 1): PMID 20579638, 20040577, 24550447, 24550463, 24550462, 24550462
- PDC (phosducin): PMID 23683440, 20383689, 22031029, 20067792, 23674383, 23151668
- SETD2 (SET domain containing 2, histone lysine methyltransferase): PMID 21808058, 23787140, 20663694, 24361888, 20705044, 21335549
- SOD1 (superoxide dismutase 1): PMID 21499882, 23264072, 19947658, 20972222, 22978367
- WDTC1 (WD and tetratricopeptide repeats 1): PMID 22382722, 21301082, 22461486, 23517273, 22039461, 22861350
